# hereditary spherocytosis

Organism: Homo sapiens
Source: Rat Genome Database disease ontology annotations
Evidence codes: EXP inferred from experiment; IAGP association of genotype and phenotype; IEP expression pattern; ISO sequence orthology; ISS sequence or structural similarity

A congenital hemolytic anemia characterized by the production of red blood cells with a sphere shape, rather than the normal biconcave disk shape.

Genes annotated directly (11):
- KLF1 (KLF transcription factor 1): ISO PMID:20691777; ISS from MouseDO
- CAD (carbamoyl-phosphate synthetase 2, aspartate transcarbamylase, and dihydroorotase): EXP from CTD PMID:38827
- SLC4A1 (solute carrier family 4 member 1 (Diego blood group)): EXP from CTD PMID:1378323; IAGP from ClinVar PMID:10745622; IAGP from ClinVar PMID:25741868; 4 more
- RNF213 (ring finger protein 213): IAGP from ClinVar PMID:25741868
- UMPS (uridine monophosphate synthetase): EXP from CTD PMID:38827
- EPB42 (erythrocyte membrane protein band 4.2): IAGP PMID:1558976
- ANK1 (ankyrin 1): IAGP from ClinVar; IAGP from ClinVar PMID:17576681; IAGP from ClinVar PMID:25741868; 7 more | severity, ISO PMID:14671619
- SPTA1 (spectrin alpha, erythrocytic 1): IAGP from ClinVar PMID:15384986; IAGP PMID:15384986; IAGP from ClinVar PMID:18815189; 2 more
- DHODH (dihydroorotate dehydrogenase (quinone)): EXP from CTD PMID:38827
- SPTB (spectrin beta, erythrocytic): EXP from CTD PMID:19538529; IAGP from ClinVar; IAGP from ClinVar PMID:1391962; 3 more
- GPI (glucose-6-phosphate isomerase): IAGP from ClinVar PMID:25741868

Further genes annotated to more specific terms (4):
ADD2, SLC7A7, SZT2, TBX1

Identifier: DOID:12971
Synonyms: acholuric jaundice; chronic acholuric jaundice; congenital hemolytic jaundice; congenital spherocytic hemolytic anemia; congenital spherocytosis; Debrie's familial haemolytic disease
Parent terms: is a obstructive jaundice; is a congenital hemolytic anemia
Child terms with annotated genes: hereditary spherocytosis type 1 (4); hereditary spherocytosis type 2 (2); hereditary spherocytosis type 3 (3); hereditary spherocytosis type 4 (2); hereditary spherocytosis type 5 (1)
